Organism: Rattus norvegicus
Source: Gene Ontology annotations
Aspect: biological process
Evidence codes: IBA biological aspect of ancestor

Genes annotated directly (2):
- Fn3k (fructosamine 3 kinase): involved in, IBA
- Fn3krp (fructosamine-3-kinase-related protein): involved in, IBA

GO term: protein deglycation
The removal of a sugar or dicarbonyl from a glycated protein.
Identifier: GO:0036525
Parent terms: is a protein repair; is a protein modification process
